# RNA polymerase III type 1 promoter sequence-specific DNA binding

Organism: Candida albicans SC5314
Source: Gene Ontology annotations
Aspect: molecular function
Evidence codes: IBA biological aspect of ancestor

Binding to a sequence of DNA that is a part of a type 1 promoter that controls transcription by RNA polymerase III. Type 1 promoters are found in 5S rRNA genes, downstream of the transcription start site within the sequence of the mature RNA, and require TFIIIA for recognition.

Genes annotated directly (1):
- CAALFM_C110920WA (transcription factor TFIIIC subunit): contributes to, IBA

Identifier: GO:0001002
Parent terms: is a RNA polymerase III cis-regulatory region sequence-specific DNA binding; is a 5S rDNA binding
